# HP_THICK_EYEBROW

Organism: Homo sapiens
Source: MSigDB 2026.2.Hs, Human Phenotype Ontology

Thick eyebrow. Increased density/number and/or increased diameter of eyebrow hairs. [PMID:19125427]

Members (170):
ABCA5, ABCC9, ACER3, AFF4, AIFM1, ANKRD11, ARID1A, ARID1B, ARID2, ASCC3, ASXL3, ATP6V1B2, AUTS2, B3GAT3, BCAS3, BCOR, BICRA, BORCS8, BPTF, BRD4, CACHD1, CCDC8, CDH11, CDK13, CDON,
CHASERR, CHD1, CHMP1A, CHST3, CLCN3, CNOT2, COL1A2, CPLX1, CREBBP, CTCF, CUL7, CWF19L1, DDB1, DDX59, DENND5A, DEPDC5, DNMT3A, DOCK7, DPF2, DYM, EBF3, EP300, ERLIN2, EXT1, FBXL4,
FBXO31, FHL1, FLNA, FOXL2, FREM1, FRMD4A, FUCA1, GNB2, GNS, GON4L, GPRASP2, GTF3C3, GUSB, H4C5, HDAC8, HECW2, HIVEP2, HMGA2, IARS2, IDUA, IGF1R, JARID2, JKAMP, KCNH1, KCNJ8,
KCNK4, KCNN3, KDM5C, KIFBP, KMT2A, KMT2C, KNL1, LAS1L, LEMD3, MAGEL2, MAN2B1, MAP3K7, MAU2, MBD5, MEF2C, MGAT2, MN1, MTHFS, MYCN, NAV3, NBAS, NFIX, NIPBL, NOTCH2, NOTCH3,
NRCAM, NSUN2, OBSL1, PAN2, PAX3, PDCD6IP, PHF6, PHIP, POLR1A, PPP1R21, PRKG2, PRR12, PSMC1, PSMD12, PTBP1, PUF60, RAD21, RALGAPA1, RBM10, RET, RHOBTB2, RNF125, RNU2-2, RPS23, RPS6KA3,
RUSC2, SATB1, SEPHS1, SETD1B, SHANK3, SIM1, SLC25A24, SLC35A2, SLC6A17, SLC9A6, SMAD4, SMARCA2, SMARCA4, SMARCB1, SMARCC2, SMARCD1, SMARCE1, SMC1A, SMC3, SOX11, SOX4, SOX6, SPECC1L, SPEN, SPTBN1,
SUMF1, TAF1, TAF4, TAF6, TASP1, TBCK, TBL1XR1, TFAP2B, TMCO1, TP63, TRIO, TRPS1, TUBGCP2, UBR7, VPS13B, WAC, WDR83OS, WNT4, ZFX, ZSWIM6

Exact source: HP:0000574
